Structure: L-type sensillum L2
Species: Drosophila melanogaster
Database: Alliance of Genome Resources curated wild-type expression
Description: Second most anterior of the medially-located L-type sensilla of the labellum (Hiroi et al., 2002).
Identifier: FBbt:00100070
Parent terms: is a large labellar taste bristle

Genes expressed here (6):
- Gr28a (Gustatory receptor 28a): (adult stage, in situ reporter) PMID:21262465; (adult stage, in situ reporter)
- Gr39a (Gustatory receptor 39a): (adult stage, in situ reporter); (adult stage, in situ reporter) PMID:21262465
- Gr5a (Gustatory receptor 5a): (adult stage, in situ reporter)
- Gr61a (Gustatory receptor 61a): (adult stage, in situ reporter)
- Gr64e (Gustatory receptor 64e): (adult stage, in situ reporter) PMID:25702577; (adult stage, in situ reporter)
- Gr64f (Gustatory receptor 64f): (adult stage, in situ reporter)
